Nav1.7-IN-3
Homo sapiens, Probes & Drugs

Targets (9):
- ADRA1D (adrenoceptor alpha 1D): biochemical pActivity 5.1
- ADRA2A (adrenoceptor alpha 2A): biochemical pActivity 5.1
- ADRA2B (adrenoceptor alpha 2B): biochemical pActivity 5.1
- CYP2D6 (cytochrome P450 family 2 subfamily D member 6 (gene/pseudogene)): biochemical pActivity 4.5
- HTR2B (5-hydroxytryptamine receptor 2B): biochemical pActivity 5.42
- NR1I2 (nuclear receptor subfamily 1 group I member 2): biochemical pActivity 4.8
- SCN5A (sodium voltage-gated channel alpha subunit 5): cellular pActivity 8.66
- SCN8A (sodium voltage-gated channel alpha subunit 8): cellular pActivity 10.22
- SCN9A (sodium voltage-gated channel alpha subunit 9): biochemical pActivity 8.51; cellular pActivity 7.51
